Organism: Macaca mulatta
Source: Gene Ontology annotations
Aspect: cellular component
Evidence codes: IBA biological aspect of ancestor; IEA electronic annotation

Genes annotated directly (3):
- CRNKL1 (crooked neck pre-mRNA splicing factor 1): part of, IBA; IEA
- EFTUD2 (elongation factor Tu GTP binding domain containing 2): part of, IBA; IEA
- XAB2 (XPA binding protein 2): part of, IBA; IEA

Genes annotated directly: part of, IEA (32):
- CDC40 (cell division cycle 40)
- PPIE (peptidylprolyl isomerase E)
- CDC5L (cell division cycle 5 like)
- RBM22 (RNA binding motif protein 22)
- SNRNP40 (small nuclear ribonucleoprotein U5 subunit 40)
- EIF4A3 (eukaryotic translation initiation factor 4A3)
- CASC3 (CASC3 exon junction complex subunit)
- AQR (aquarius intron-binding spliceosomal factor)
- SYF2 (SYF2 pre-mRNA splicing factor)
- CWC22 (CWC22 spliceosome associated protein homolog)
- SNRPD1 (small nuclear ribonucleoprotein D1 polypeptide)
- SNRPA1 (small nuclear ribonucleoprotein polypeptide A')
- PRPF8 (pre-mRNA processing factor 8)
- SLU7 (SLU7 homolog, splicing factor)
- SRRM2 (serine/arginine repetitive matrix 2)
- SNRPB2 (small nuclear ribonucleoprotein polypeptide B2)
- SNRPB (small nuclear ribonucleoprotein polypeptides B and B1)
- SNRNP200 (small nuclear ribonucleoprotein U5 subunit 200)
- RBM8A (RNA binding motif protein 8A)
- FAM32A (family with sequence similarity 32 member A)
- CACTIN (cactin, spliceosome C complex subunit)
- BUD31 (BUD31 homolog)
- PLRG1 (pleiotropic regulator 1)
- BCAS2 (BCAS2 pre-mRNA processing factor)
- SNRPG (small nuclear ribonucleoprotein polypeptide G)
- CWC15 (CWC15 spliceosome associated protein homolog)
- PRPF19 (pre-mRNA processing factor 19)
- DHX8 (DEAH-box helicase 8)
- PPIL1 (peptidylprolyl isomerase like 1)
- NKAP (NFKB activating protein)
- SNW1 (SNW domain containing 1)
- SNRPD2 (small nuclear ribonucleoprotein D2 polypeptide)

GO term: U2-type catalytic step 2 spliceosome
A spliceosomal complex that contains the U2, U5 and U6 snRNPs bound to a splicing intermediate in which the first catalytic cleavage of the 5' splice site has occurred. The precise subunit composition differs significantly from that of the catalytic step 1, or activated, spliceosome, and includes many proteins in addition to those found in the U2, U5 and U6 snRNPs.
Identifier: GO:0071007
Synonyms: major catalytic step 2 spliceosome
Parent terms: is a U2-type spliceosomal complex; is a catalytic step 2 spliceosome
